increased pre-b cell number
Mus musculus (genes given as human orthologs), Harmonizome dataset MPO Gene-Phenotype Associations

greater number of progenitor cells that form the B cell component of the immune system (Mammalian Phenotype Ontology, MP_0003132)

Link: http://www.informatics.jax.org/searches/Phat.cgi?id=MP:0003132
Set type: phenotype
Association: gene-phenotype associations from phenotyping studies of knockout mice
Measurement: association by various assays depending on phenotype

Genes (23):
BCL2, BLNK, BMF, CD69, CD72, CD79A, CDH17, ESR2, FES, FSHR, IGKC, IKZF1, IKZF3, IL2, MTSS1, NFKBIA, PLCG2, PNP, PTPN2, SH3BP2, SIGLEC10, SSBP2, VPREB1
